HEATR5B (Homo sapiens): relations recorded in curated interaction databases

HEATR5B interacts with AFTPH (BioGRID) [PMID 15758025]; ANKRD22 (BioGRID) [PMID 33961781]; AP1B1 (BioGRID) [PMID 33961781]; AP1G1 (BioGRID) [PMID 15758025]; AP1M2 (IntAct/BioGRID) [PMID 26186194, 28514442, 33961781]; AP1S2 (IntAct/BioGRID) [PMID 26496610, 28514442, 33961781]; AP1S3 (BioGRID) [PMID 33961781]; AP2B1 (BioGRID) [PMID 34079125]; APBB1 (IntAct) [PMID 24284412]; ATG9A (BioGRID) [PMID 34369648]; AURKA (IntAct/BioGRID) [PMID 26186194, 28514442, 33961781]; CCDC8 (BioGRID) [PMID 24711643]; CLTA (BioGRID) [PMID 34079125, 35271311]; DLG1 (IntAct) [PMID 29144123, 30126976]; EFNA4 (BioGRID) [PMID 33961781]; EHMT1 (BioGRID) [PMID 35831314]; ELAVL1 (BioGRID) [PMID 19322201]; ESR1 (IntAct/BioGRID) [PMID 31527615]; ESR2 (BioGRID) [PMID 29509190]; GPR17 (BioGRID) [PMID 33961781]; IFI16 (BioGRID) [PMID 31665637]; KIF23 (BioGRID) [PMID 31586073]; LARP7 (BioGRID) [PMID 29845934]; LMBR1L (BioGRID) [PMID 31073040]; MLF1 (BioGRID) [PMID 26186194, 33961781].
HEATR5B interacts with NPTN (BioGRID) [PMID 33961781]; NTRK1 (BioGRID) [PMID 25921289]; PLEKHA4 (BioGRID) [PMID 31091453]; PTPN3 (IntAct/BioGRID) [PMID 28330616]; RAB11A (BioGRID) [PMID 34079125]; RAB43 (BioGRID) [PMID 33961781]; RAB7A (BioGRID) [PMID 34432599]; SCRIB (IntAct) [PMID 29144123, 30126976]; SNX27 (BioGRID) [PMID 34315543]; SYNRG (BioGRID) [PMID 15758025]; TRIM67 (BioGRID) [PMID 36215168]; VAPA (IntAct/BioGRID) [PMID 28514442, 33961781]; VAPB (IntAct/BioGRID) [PMID 26186194, 28514442, 33961781]; VIRMA (BioGRID) [PMID 29507755]; XPO1 (BioGRID) [PMID 26673895]; ZRANB1 (BioGRID) [PMID 35944360].